regulation of DNA endoreduplication
Homo sapiens, miEAA, miRPathDB GO Biological process mature

microRNAs (5):
- hsa-miR-1911-5p
- hsa-miR-92a-1-5p
- hsa-miR-99a-3p
- hsa-miR-182-5p
- hsa-miR-99b-3p
